Organism: Homo sapiens
Source: Rat Genome Database disease ontology annotations
Evidence codes: IAGP association of genotype and phenotype

Genes annotated directly (16):
- SETD5 (SET domain containing 5): IAGP from ClinVar PMID:25741868
- NAA15 (N-alpha-acetyltransferase 15, NatA auxiliary subunit): IAGP from ClinVar PMID:25741868
- EP300 (EP300 lysine acetyltransferase): IAGP from ClinVar PMID:28492532
- RPL13 (ribosomal protein L13): IAGP from ClinVar PMID:23956136
- KIF1A (kinesin family member 1A): IAGP from ClinVar PMID:25265257
- GATAD2B (GATA zinc finger domain containing 2B): IAGP from ClinVar
- PTCH1 (patched 1): IAGP from ClinVar PMID:25637381
- STAG1 (STAG1 cohesin complex component): IAGP from ClinVar
- CACNA1E (calcium voltage-gated channel subunit alpha1 E): IAGP from ClinVar PMID:17660294
- FGD1 (FYVE, RhoGEF and PH domain containing 1): IAGP from ClinVar PMID:25741868
- AFG2A (AAA ATPase AFG2A): IAGP from ClinVar PMID:25741868
- NEXMIF (neurite extension and migration factor): IAGP from ClinVar PMID:28492532
- PHACTR1 (phosphatase and actin regulator 1): IAGP from ClinVar PMID:25741868
- PPP2R1A (protein phosphatase 2 scaffold subunit Aalpha): IAGP from ClinVar PMID:25741868
- NEB (nebulin): IAGP from ClinVar PMID:25741868
- TRPV4 (transient receptor potential cation channel subfamily V member 4): IAGP from ClinVar PMID:19232556

Disease: Metatarsus Varus
A foot anomaly in which the forefoot (METATARSUS) is angled inward relative to the heel.
Identifier: DOID:9002580
Synonyms: In Toeing; Metatarsal Varus; Metatarsus Adductovarus; Metatarsus Adductus; Metatarsus Varus, Type I; Pigeon Toed
Parent terms: is a Congenital Foot Deformities
